SMN-Gemin2 complex
Sus scrofa, Gene Ontology annotations

A protein complex that contains the survival motor neuron (SMN) protein and Gemin2; may form the stable core of the larger SMN complex.

Identifier: GO:0034718
Parent terms: is a RNA polymerase II transcription regulator complex; is a Sm-like protein family complex
Aspect: cellular component
Evidence codes: IEA electronic annotation

Genes annotated directly (1):
- GEMIN5 (gem nuclear organelle associated protein 5): part of, IEA
